hyperlipidemia due to hepatic triglyceride lipase deficiency
Homo sapiens, GenCC gene-disease validity submissions

Identifier: MONDO:0013533

Genes (1):
- LIPC (lipase C, hepatic type): limited (autosomal recessive, Ambry Genetics); limited (unknown, Labcorp Genetics (formerly Invitae)) PMID:117453 PMID:121242; strong (autosomal recessive, Laboratory for Molecular Medicine); strong (semidominant, PanelApp Australia) PMID:1671786 PMID:1883393; 1 more
